# intellectual developmental disorder, X-linked, syndromic, Pilorge type

Organism: Homo sapiens
Source: GenCC gene-disease validity submissions

Genes (1):
- GLRA2 (glycine receptor alpha 2): strong (x-linked, Labcorp Genetics (formerly Invitae)) PMID:26370147 PMID:28588452; strong (x-linked, PanelApp Australia) PMID:20479760 PMID:26370147

Identifier: MONDO:0024772
